Organism: Drosophila melanogaster
Source: TransmiR v3, ChIP-seq

Level 1: binding at a predicted promoter (175):
dme-bantam, dme-let-7, dme-mir-10, dme-mir-100, dme-mir-1001, dme-mir-1003, dme-mir-1005, dme-mir-1006, dme-mir-1009, dme-mir-1010, dme-mir-1012, dme-mir-1013, dme-mir-1015, dme-mir-1016, dme-mir-1017, dme-mir-10404, dme-mir-11, dme-mir-11182, dme-mir-12, dme-mir-125, dme-mir-13a, dme-mir-13b-1, dme-mir-13b-2, dme-mir-14, dme-mir-184,
dme-mir-190, dme-mir-193, dme-mir-2280, dme-mir-2281, dme-mir-2282, dme-mir-2283, dme-mir-2489, dme-mir-2491, dme-mir-2492, dme-mir-2493, dme-mir-2495, dme-mir-2496, dme-mir-2497, dme-mir-2498, dme-mir-2500, dme-mir-2501, dme-mir-252, dme-mir-263a, dme-mir-274, dme-mir-275, dme-mir-276a, dme-mir-276b, dme-mir-277, dme-mir-278, dme-mir-279,
dme-mir-280, dme-mir-281-1, dme-mir-281-2, dme-mir-282, dme-mir-283, dme-mir-284, dme-mir-288, dme-mir-2a-1, dme-mir-2a-2, dme-mir-2b-1, dme-mir-2b-2, dme-mir-2c, dme-mir-303, dme-mir-304, dme-mir-305, dme-mir-306, dme-mir-307a, dme-mir-308, dme-mir-310, dme-mir-311, dme-mir-312, dme-mir-313, dme-mir-315, dme-mir-317, dme-mir-318,
dme-mir-31b, dme-mir-33, dme-mir-34, dme-mir-3641, dme-mir-3642, dme-mir-3643, dme-mir-3644, dme-mir-3645, dme-mir-375, dme-mir-4910, dme-mir-4912, dme-mir-4913, dme-mir-4914, dme-mir-4915, dme-mir-4918, dme-mir-4919, dme-mir-4940, dme-mir-4941, dme-mir-4943, dme-mir-4944, dme-mir-4945, dme-mir-4946, dme-mir-4948, dme-mir-4949, dme-mir-4951,
dme-mir-4952, dme-mir-4953, dme-mir-4954, dme-mir-4955, dme-mir-4956, dme-mir-4957, dme-mir-4958, dme-mir-4959, dme-mir-4960, dme-mir-4961, dme-mir-4962, dme-mir-4964, dme-mir-4965, dme-mir-4967, dme-mir-4968, dme-mir-4969, dme-mir-4970, dme-mir-4971, dme-mir-4972, dme-mir-4973, dme-mir-4974, dme-mir-4975, dme-mir-4977, dme-mir-4978, dme-mir-4980,
dme-mir-4981, dme-mir-4982, dme-mir-4984, dme-mir-4985, dme-mir-4987, dme-mir-7, dme-mir-79, dme-mir-8, dme-mir-929, dme-mir-92a, dme-mir-92b, dme-mir-9369, dme-mir-9370, dme-mir-9371, dme-mir-9372, dme-mir-9373, dme-mir-9374, dme-mir-9377, dme-mir-9378, dme-mir-9379, dme-mir-9380, dme-mir-9382, dme-mir-9384, dme-mir-9385, dme-mir-9388,
dme-mir-965, dme-mir-966, dme-mir-967, dme-mir-970, dme-mir-972, dme-mir-973, dme-mir-974, dme-mir-982, dme-mir-986, dme-mir-987, dme-mir-988, dme-mir-989, dme-mir-991, dme-mir-992, dme-mir-993, dme-mir-994, dme-mir-995, dme-mir-996, dme-mir-997, dme-mir-998, dme-mir-999, dme-mir-9b, dme-mir-9c, dme-mir-iab-4, dme-mir-iab-8

Transcription factor: E(z) (Enhancer of zeste)
